# Pancreatic hyperplasia

Organism: Homo sapiens
Source: Human Phenotype Ontology gene annotations

Hyperplasia of the pancreas.

Genes with this phenotype in their diseases (5):
- KCNQ1OT1 (KCNQ1 opposite strand/antisense transcript 1): Beckwith-Wiedemann syndrome (OMIM:130650)
- GeneID:105259599: Beckwith-Wiedemann syndrome (OMIM:130650)
- IGF2 (insulin like growth factor 2): Beckwith-Wiedemann syndrome (OMIM:130650)
- KCNQ1 (potassium voltage-gated channel subfamily Q member 1): Beckwith-Wiedemann syndrome (OMIM:130650)
- CDKN1C (cyclin dependent kinase inhibitor 1C): Beckwith-Wiedemann syndrome (OMIM:130650)

Identifier: HP:0006277
Parent terms: is a Abnormal pancreas size
